Organism: Homo sapiens
Source: Enrichr library lncHUB lncRNA Co-Expression
Set type: genes whose expression correlates most with the named gene across public RNA-seq samples
Resource: https://amp.pharm.mssm.edu/lnchub/

Genes (100):
PLG, SERPINA10, ADH4, CIDEB, SPRYD4, RDH16, SERPINA11, C9, MAT1A, C6, ITIH4, FTCD, SLC10A1, ADRA1A, ARID3C, UROC1, SLC13A5, LEAP2, MIP, CYP2B6, UGT2B10, CYP3A43, AMDHD1, PLGLB2, OIT3,
CYP4A22, PON1, GYS2, CYP4F2, MBL2, HSD17B6, PROC, INHBC, SRD5A2, F13B, SARDH, TFR2, F9, GCKR, CPB2, CPN2, PXMP2, ACSM5, TTC36, HAO1, HSD17B13, ANGPTL3, SLC25A47, AKR1D1, IL27,
C8B, CFHR4, DHODH, RGPD2, ABCG8, ADH1A, F12, A1CF, CYP2C9, ACOT12, SLC38A4, HPR, SLCO1B1, APOF, F11, RGPD1, C8A, SERPINA4, LCAT, SLC22A1, ASPDH, UPB1, GBP7, HAAO, HPX,
TLCD4, TTPA, SAA4, TDO2, PROZ, LPA, KLKB1, OTC, AGMO, PLGLB1, HP, GDF2, IGFALS, CYP2C8, PON3, APOA5, SLC22A10, KDM8, CYP8B1, SLC27A5, PIPOX, CYP2C19, AFM, NAT2, ADH6

Gene set: LINC01818
